Organism: Xenopus tropicalis
Source: Gene Ontology annotations
Aspect: cellular component
Evidence codes: IBA biological aspect of ancestor; IEA electronic annotation

Genes annotated directly (2):
- chtf8 (chromosome transmission fidelity factor 8): part of, IEA
- dscc1 (DNA replication and sister chromatid cohesion 1): part of, IEA; IBA

GO term: Ctf18 RFC-like complex
A heptameric complex related to replication factor C, which loads the DNA polymerase processivity factor proliferating cell nuclear antigen (PCNA) onto DNA and plays a vital role in chromosome cohesion. In Saccharomyces the subunits are known as Ctf18p, Rfc2p, Rfc3p, Rfc4p, Rfc5p, Dcc1p, and Ctf8p.
Identifier: GO:0031390
Synonyms: Ctf18-RFC; Ctf18-RLC; RFC (Ctf18)
Parent terms: is a nuclear protein-containing complex; part of chromosome
